# SAP130 (Sin3A associated protein 130) (part 6 of 6)

Organism: Homo sapiens
Source: GTRD 20.06
Method: at least one ChIP-seq meta-cluster of the factor in the promoter, -1000 to +100 bp from the transcription start site

Bound genes, continued:
SNAP25-AS1, SNAP29, SNAP47, SNAP91, SNAPC1, SNAPC2, SNAPC3, SNAPC4, SNAPC5, SNAPIN, SND1, SNED1, SNF8, SNHG1, SNHG10, SNHG11, SNHG12, SNHG16, SNHG17, SNHG19, SNHG20, SNHG21, SNHG25, SNHG26, SNHG29,
SNHG3, SNHG31, SNHG32, SNHG33, SNHG4, SNHG5, SNHG7, SNHG8, SNIP1, SNN, SNORA13, SNORA14B, SNORA16A, SNORA17A, SNORA17B, SNORA21, SNORA24, SNORA24B, SNORA26, SNORA3A, SNORA3B, SNORA48, SNORA50C, SNORA57, SNORA60,
SNORA64, SNORA74C-1, SNORA74D, SNORA78, SNORD101, SNORD104, SNORD118, SNORD12C, SNORD13, SNORD15A, SNORD16, SNORD18A, SNORD2, SNORD25, SNORD26, SNORD27, SNORD32A, SNORD33, SNORD34, SNORD35B, SNORD3J, SNORD42B, SNORD43, SNORD45C, SNORD46,
SNORD48, SNORD49A, SNORD50B, SNORD51, SNORD54, SNORD55, SNORD58B, SNORD59A, SNORD60, SNORD71, SNORD84, SNORD95, snoZ196, SNRK, SNRNP200, SNRNP25, SNRNP27, SNRNP35, SNRNP40, SNRNP48, SNRNP70, SNRPA, SNRPA1, SNRPA1-DT, SNRPB,
SNRPB2, SNRPC, SNRPD1, SNRPD2, SNRPD3, SNRPE, SNRPF, SNRPF-DT, SNRPG, SNRPN, SNTB1-AS2, SNTB2, SNTG1, SNU13, SNUPN, SNURF, SNW1, SNX1, SNX10, SNX10-AS1, SNX11, SNX12, SNX13, SNX14, SNX15,
SNX16, SNX17, SNX18, SNX19, SNX2, SNX21, SNX22, SNX24, SNX25, SNX25P1, SNX27, SNX29, SNX3, SNX30, SNX30-DT, SNX31, SNX33, SNX4, SNX5, SNX6, SNX7, SNX8, SNX9, SOAT1, SOAT2,
SOBP, SOCS1, SOCS2, SOCS3, SOCS3-DT, SOCS4, SOCS5, SOCS6, SOCS7, SOD1, SOD2, SON, SORBS2, SORBS3, SORCS2, SORD, SORD2P, SORL1, SORL1-AS1, SORT1, SOS1, SOS2, SOWAHB, SOWAHC, SOX12,
SOX13, SOX18, SOX2-OT, SOX5, SOX6, SOX8, SOX9, SOX9-AS1, SP100, SP110, SP140L, SP2, SP3, SP4, SP5, SP6, SP7, SP8, SPA17, SPACA5, SPACA6, SPACA9, SPAG1, SPAG16, SPAG4,
SPAG5, SPAG7, SPAG8, SPAG9, SPATA1, SPATA13, SPATA17, SPATA18, SPATA2, SPATA20, SPATA24, SPATA2L, SPATA33, SPATA4, SPATA41, SPATA6, SPATA6L, SPATA7, SPATS2, SPC24, SPC25, SPCS1, SPCS2, SPCS3, SPCS3-AS1,
SPDL1, SPECC1, SPECC1-DT, SPECC1L, SPECC1L-ADORA2A, SPEF1, SPEF2, SPEG, SPEN, SPG11, SPG21, SPHK1, SPHK2, SPICE1, SPICP4, SPIDR, SPIN1, SPIN2B, SPIN3, SPIN4, SPINDOC, SPINK4, SPINT2, SPIRE1, SPIRE2,
SPMAP2L, SPMIP4, SPMIP6, SPMIP8, SPNS1, SPNS2, SPOCD1, SPOCK2, SPON2, SPOP, SPOPL, SPOUT1, SPP1, SPPL2A, SPPL2B, SPPL3, SPR, SPRED2, SPRED3, SPRING1, SPRTN, SPRY1, SPRY2, SPRY4, SPRYD3,
SPRYD4, SPRYD7, SPSB1, SPSB3, SPTAN1, SPTB, SPTBN1, SPTBN4, SPTLC1, SPTLC2, SPTSSA, SPTSSB, SPTY2D1, SQLE, SQLE-DT, SQOR, SQSTM1, SRA1, SRARP, SRBD1, SRC, SRCAP, SRCAP-AS1, SRCIN1, SRD5A1,
SRD5A3, SRD5A3-AS1, SREBF1, SREBF2, SREK1, SREK1IP1, SRF, SRFBP1, SRGAP1, SRGAP2, SRGAP2B, SRGAP2C, SRGAP3, SRM, SRP14, SRP14-DT, SRP19, SRP54, SRP68, SRP72, SRP72P2, SRP9, SRPK1, SRPK2, SRPRA,
SRPRB, SRR, SRRD, SRRM1, SRRM2, SRRM2-AS1, SRRM3, SRRM5, SRRT, SRSF1, SRSF10, SRSF11, SRSF2, SRSF3, SRSF4, SRSF5, SRSF6, SRSF7, SRSF8, SRSF9, SRXN1, SS18, SS18L1, SS18L2, SSB,
SSBP1, SSBP3, SSBP4, SSC4D, SSH1, SSH2, SSH3, SSNA1, SSR1, SSR2, SSR3, SSR4, SSR4P1, SSRP1, SSTR3, SSTR5, SSTR5-AS1, SSU72, SSU72-AS1, SSUH2, SSX2IP, ST13, ST18, ST20, ST20-MTHFS,
ST3GAL1, ST3GAL3, ST3GAL4, ST3GAL5, ST3GAL6, ST6GAL1, ST6GALNAC4, ST6GALNAC6, ST7-AS1, ST7-OT4, ST7L, STAB1, STAG1, STAG1-DT, STAG2, STAG3L3, STAG3L4, STAG3L5P, STAM, STAM-DT, STAM2, STAP2, STAR, STARD10, STARD13,
STARD3, STARD4, STARD5, STARD6, STARD7, STARD8, STARD9, STAT1, STAT2, STAT3, STAT4, STAT5A, STAT5B, STAT6, STAU1, STC2, STEAP1, STEAP2, STEAP2-AS1, STEAP3, STEEP1, STIL, STIM1, STIM1-AS1, STIM2,
STIM2-AS1, STIMATE, STIMATE-MUSTN1, STIP1, STK10, STK11, STK11IP, STK16, STK17A, STK17B, STK24, STK25, STK3, STK32C, STK33, STK35, STK36, STK38, STK38L, STK4, STK4-DT, STK40, STKLD1, STMN1, STMN3,
STMP1, STN1, STOM, STOML1, STOML2, STON2, STPG1, STPG3, STRA8, STRADA, STRADB, STRAP, STRBP, STRIP1, STRIP2, STRN, STRN3, STRN4, STT3A, STT3A-AS1, STT3B, STUB1, STUB1-DT, STUM, STX10,
STX11, STX12, STX16, STX16-NPEPL1, STX18, STX18-AS1, STX1A, STX1B, STX2, STX3, STX4, STX5, STX5-DT, STX6, STX7, STX8, STXBP1, STXBP2, STXBP3, STXBP4, STXBP5, STXBP5L, STXBP6, STYK1, STYX,
STYXL1, SUB1, SUCLA2, SUCLA2-AS1, SUCLG1, SUCLG2, SUCLG2-DT, SUCO, SUDS3, SUFU, SUGCT, SUGP1, SUGP2, SUGT1, SUGT1-DT, SUGT1P3, SUGT1P4-STRA6LP, SUGT1P4-STRA6LP-CCDC180, SULF2, SULT1A1, SULT1A2, SULT1C2, SULT2A1, SULT2B1, SULT6B1,
SUMF2, SUMO1, SUMO2, SUN1, SUN2, SUN3, SUOX, SUPT16H, SUPT20H, SUPT3H, SUPT4H1, SUPT5H, SUPT6H, SUPT7L, SUPV3L1, SURF1, SURF2, SURF4, SUSD1, SUSD2, SUSD3, SUSD6, SUV39H1, SUV39H2, SV2A,
SV2B, SVBP, SVIL, SVIL-AS1, SVIP, SVOP, SWAP70, SWI5, SWSAP1, SWT1, SYAP1, SYBU, SYCE3, SYCP2, SYDE2, SYF2, SYMPK, SYN1, SYN3, SYNCRIP, SYNDIG1L, SYNE1, SYNE2, SYNE3-AS1, SYNE4,
SYNGAP1, SYNGR2, SYNGR4, SYNJ1, SYNJ2BP, SYNJ2BP-COX16, SYNM, SYNPO2, SYNPO2L-AS1, SYNPR, SYNRG, SYP, SYPL1, SYS1, SYS1-DBNDD2, SYT1, SYT11, SYT14, SYT17, SYT4, SYT5, SYT7, SYT8, SYTL1, SYTL2,
SYTL3, SYVN1, SZRD1, TAB1, TAB2, TAB3, TACC1, TACC2, TACC3, TACO1, TACR1-AS1, TADA1, TADA2A, TADA2B, TADA3, TAF1, TAF10, TAF11, TAF13, TAF15, TAF1A, TAF1A-AS1, TAF1B, TAF1C, TAF1D,
TAF2, TAF3, TAF4, TAF5, TAF5L, TAF6, TAF6L, TAF7, TAF8, TAF9, TAF9B, TAFA2, TAFA4, TAFA5, TAFAZZIN, TAGAP-AS1, TAGLN2, TALDO1, TAMALIN, TAMM41, TANGO2, TANGO6, TANK, TAOK1, TAOK2,
TAOK3, TAP1, TAP2, TAPBP, TAPBPL, TAPT1, TAPT1-AS1, TARBP1, TARBP2, TARDBP, TARS1, TARS2, TARS3, TAS1R1, TAS2R19, TASOR, TASOR2, TASP1, TAT-AS1, TATDN1, TATDN2, TATDN3, TAX1BP1, TAX1BP1-AS1, TAX1BP3,
TBC1D1, TBC1D10A, TBC1D10B, TBC1D12, TBC1D13, TBC1D14, TBC1D15, TBC1D16, TBC1D17, TBC1D19, TBC1D2, TBC1D20, TBC1D22A, TBC1D22B, TBC1D23, TBC1D24, TBC1D25, TBC1D2B, TBC1D31, TBC1D32, TBC1D3P1-DHX40P1, TBC1D4, TBC1D5, TBC1D8, TBC1D8-AS1,
TBC1D9, TBC1D9-AS1, TBC1D9B, TBCA, TBCB, TBCC, TBCCD1, TBCD, TBCEL, TBCK, TBK1, TBKBP1, TBL1X, TBL1XR1, TBL2, TBL3, TBP, TBPL1, TBR1, TBX1, TBX10, TBX15, TBX2, TBX21, TBX3,
TBX6, TBXAS1, TCAF1, TCAF2, TCAIM, TCAM1P, TCAP, TCEA1, TCEA2, TCEAL4, TCEAL8, TCEAL9, TCEANC, TCEANC2, TCERG1, TCF12, TCF19, TCF25, TCF3, TCF7, TCF7L2, TCFL5, TCHP, TCIM, TCIRG1,
TCN2, TCOF1, TCP1, TCP11L1, TCP11L2, TCTA, TCTN1, TCTN2, TCTN3, TDG, TDP1, TDP2, TDRD3, TDRD7, TDRKH, TDRKH-AS1, TDRP, TEAD1, TEAD2, TEAD3, TEAD4, TECPR1, TECPR2, TECR, TEDC1,
TEDC2, TEF, TEFM, TEKT1, TEKT2, TELO2, Telomerase-vert, TEN1-CDK3, TENT2, TENT4A, TENT4B, TENT5A, TENT5B, TENT5C, TENT5C-DT, TEP1, TEPSIN, TERC, TERF1, TERF2, TERT, TESC, TESK1, TESK2, TESMIN,
TET1, TET3, TEX10, TEX12, TEX14, TEX14BP, TEX19, TEX2, TEX26-AS2, TEX261, TEX264, TEX30, TEX38, TEX55, TEX9, TF, TFAM, TFAP4, TFB1M, TFB2M, TFCP2, TFDP1, TFDP2, TFE3, TFEB,
TFF1, TFF3, TFG, TFIP11, TFIP11-DT, TFPI, TFPT, TFR2, TFRC, TGDS, TGFA, TGFB1, TGFB2, TGFB3, TGFBI, TGFBR1, TGFBR2, TGFBR3, TGIF1, TGIF2, TGIF2-RAB5IF, TGILR, TGM2, TGM5, TGOLN2,
TGS1, TH, THADA, THAP1, THAP10, THAP11, THAP12, THAP2, THAP3, THAP4, THAP5, THAP7, THAP7-AS1, THAP8, THAP9, THAP9-AS1, THBS1, THBS3, THBS3-AS1, THBS4, THEM4, THEM6, THEMIS2, THG1L, THNSL1,
THOC1, THOC2, THOC3, THOC5, THOC6, THOP1, THPO, THRAP3, THRB, THSD4, THTPA, THUMPD1, THUMPD2, THUMPD3, THUMPD3-AS1, THYN1, TIA1, TIAL1, TICAM1, TICRR, TIFA, TIGAR, TIGD1, TIGD2, TIGD3,
TIGD4, TIGD5, TIGD6, TIGIT, TIMCC, TIMELESS, TIMM10, TIMM10B, TIMM13, TIMM17A, TIMM17B, TIMM21, TIMM22, TIMM23, TIMM23B, TIMM23B-AGAP6, TIMM29, TIMM44, TIMM8A, TIMM8B, TIMM9, TIMMDC1, TIMP1, TIMP2, TINAGL1,
TINF2, TIPARP, TIPE1, TIPE2, TIPIN, TIPRL, TIRAP, TJAP1, TJP1, TJP2, TJP3, TK1, TK2, TKFC, TKT, TLCD1, TLCD2, TLCD3A, TLCD3B, TLCD4, TLCD4-RWDD3, TLCD5, TLDC2, TLE1, TLE1-DT,
TLE2, TLE3, TLE4, TLE5, TLE6, TLK1, TLK2, TLL2, TLN2, TLNRD1, TLR3, TLX2, TM2D1, TM2D2, TM2D3, TM4SF1, TM4SF1-AS1, TM4SF19-AS1, TM4SF5, TM6SF2, TM7SF2, TM7SF3, TM9SF1, TM9SF2, TM9SF3,
TM9SF4, TMA16, TMA7, TMBIM1, TMBIM4, TMBIM6, TMC4, TMC6, TMC7, TMC8, TMCC1, TMCC1-DT, TMCC2, TMCC3, TMCO1, TMCO2, TMCO4, TMCO6, TMED1, TMED10, TMED2, TMED3, TMED4, TMED5, TMED6,
TMED7, TMED7-TICAM2, TMED8, TMED9, TMEM101, TMEM102, TMEM105, TMEM106A, TMEM106B, TMEM106C, TMEM107, TMEM109, TMEM11, TMEM114, TMEM115, TMEM116, TMEM120A, TMEM120B, TMEM121, TMEM123, TMEM126A, TMEM126B, TMEM127, TMEM129, TMEM131,
TMEM132A, TMEM132B, TMEM134, TMEM135, TMEM139, TMEM140, TMEM141, TMEM143, TMEM144, TMEM145, TMEM147, TMEM147-AS1, TMEM14A, TMEM14B, TMEM14B-DT, TMEM14C, TMEM150A, TMEM150B, TMEM150C, TMEM158, TMEM160, TMEM161A, TMEM161B, TMEM161B-DT, TMEM165,
TMEM167A, TMEM167B, TMEM169, TMEM170A, TMEM170B, TMEM175, TMEM177, TMEM178B, TMEM179, TMEM179B, TMEM18, TMEM18-DT, TMEM181, TMEM182, TMEM183A, TMEM184A, TMEM184C, TMEM185B, TMEM186, TMEM191A, TMEM191B, TMEM191C, TMEM192, TMEM198, TMEM198B,
TMEM200B, TMEM201, TMEM203, TMEM205, TMEM208, TMEM209, TMEM212, TMEM214, TMEM216, TMEM217, TMEM218, TMEM219, TMEM220, TMEM222, TMEM230, TMEM231, TMEM232, TMEM234, TMEM237, TMEM242, TMEM243, TMEM245, TMEM248, TMEM25, TMEM250,
TMEM253, TMEM254, TMEM255A, TMEM255B, TMEM256, TMEM258, TMEM259, TMEM260, TMEM263, TMEM263-DT, TMEM266, TMEM267, TMEM268, TMEM272, TMEM278, TMEM30A-DT, TMEM33, TMEM35B, TMEM37, TMEM38A, TMEM39A, TMEM39B, TMEM41A, TMEM41B, TMEM42,
TMEM43, TMEM44, TMEM45A, TMEM45B, TMEM50A, TMEM50B, TMEM51, TMEM51-AS1, TMEM52, TMEM53, TMEM59, TMEM59L, TMEM60, TMEM62, TMEM63A, TMEM63B, TMEM63C, TMEM65, TMEM67, TMEM68, TMEM69, TMEM70, TMEM72-AS1, TMEM79, TMEM80,
TMEM82, TMEM86A, TMEM86B, TMEM87A, TMEM87B, TMEM8B, TMEM9, TMEM91, TMEM94, TMEM98, TMEM9B, TMF1, TMIGD3, TMOD3, TMPO, TMPO-AS1, TMPOP2, TMPPE, TMPRSS3, TMPRSS4, TMPRSS5, TMPRSS6, TMPRSS9, TMSB10, TMSB4X,
TMSB4XP4, TMT1A, TMT1B, TMTC2, TMTC3, TMTC4, TMUB1, TMUB2, TMX1, TMX2, TMX2-CTNND1, TMX3, TMX4, TNFAIP1, TNFAIP2, TNFAIP3, TNFAIP8, TNFRSF10A, TNFRSF10A-DT, TNFRSF10B, TNFRSF10C, TNFRSF10D, TNFRSF11A, TNFRSF12A, TNFRSF14,
TNFRSF19, TNFRSF1A, TNFRSF21, TNFRSF9, TNFSF10, TNFSF12, TNFSF12-TNFSF13, TNFSF13, TNFSF4, TNIP1, TNIP2, TNK1, TNK2, TNKS, TNKS2, TNKS2-DT, TNNC2, TNNT1, TNPO1, TNPO2, TNPO3, TNRC18, TNRC6A, TNRC6B, TNRC6C,
TNS1, TNS2, TNS2-AS1, TNS3, TNS4, TOB1, TOB1-AS1, TOB2, TOE1, TOGARAM1, TOGARAM2, TOLLIP, TOLLIP-DT, TOM1, TOM1L2, TOMM20, TOMM22, TOMM34, TOMM40, TOMM40L, TOMM5, TOMM6, TOMM7, TOMM70, TONSL,
TOP1, TOP1MT, TOP2A, TOP2B, TOP3A, TOP3B, TOP6BL, TOPBP1, TOPORS, TOR1A, TOR1AIP1, TOR1AIP2, TOR1B, TOR2A, TOR3A, TOR4A, TOX3, TOX4, TP53, TP53BP1, TP53BP2, TP53I11, TP53I13, TP53I3, TP53INP1,
TP53INP2, TP53RK, TP53TG1, TP53TG5, TPCN1, TPCN2, TPD52, TPD52L1, TPD52L2, TPGS1, TPGS2, TPH2, TPI1, TPI1P2, TPK1, TPM1, TPM3, TPM3P9, TPM4, TPMT, TPP1, TPP2, TPPP, TPPP3, TPR,
TPRA1, TPRG1, TPRG1L, TPRKB, TPRN, TPSP2, TPST1, TPST2, TPT1, TPTE2-AS1, TPX2, TRA2A, TRA2B, TRABD, TRABD-AS1, TRABD2B, TRADD, TRAF1, TRAF2, TRAF3, TRAF3IP2, TRAF3IP2-AS1, TRAF3IP3, TRAF5, TRAF6,
TRAF7, TRAFD1, TRAIP, TRAK1, TRAK2, TRAM1, TRAM2, TRAM2-AS1, TRAP1, TRAPPC1, TRAPPC10, TRAPPC11, TRAPPC12, TRAPPC13, TRAPPC14, TRAPPC2B, TRAPPC2L, TRAPPC3, TRAPPC4, TRAPPC5, TRAPPC6A, TRAPPC6B, TRAPPC8, TRAPPC9, TRBV29OR9-2,
TRCR1, TRDMT1, TREH, TREX1, TREX2, TRGV7, TRIAP1, TRIB1, TRIB3, TRIM11, TRIM13, TRIM15, TRIM17, TRIM23, TRIM24, TRIM25, TRIM26, TRIM27, TRIM28, TRIM29, TRIM3, TRIM31, TRIM32, TRIM33, TRIM35,
TRIM36, TRIM37, TRIM38, TRIM39, TRIM4, TRIM40, TRIM41, TRIM44, TRIM45, TRIM46, TRIM47, TRIM5, TRIM50, TRIM52, TRIM62, TRIM65, TRIM67, TRIM69, TRIM74, TRIM8, TRIM9, TRIO, TRIOBP, TRIP10, TRIP11,
TRIP12, TRIP13, TRIP4, TRIQK, TRIR, TRIT1, TRMT1, TRMT10A, TRMT10B, TRMT10C, TRMT11, TRMT112, TRMT13, TRMT1L, TRMT2A, TRMT44, TRMT5, TRMT6, TRMT61A, TRMT61B, TRMU, TRNAU1AP, TRNP1, TRNT1, TROAP,
TRPC1, TRPC4AP, TRPC7, TRPM4, TRPM7, TRPT1, TRPV2, TRPV3, TRRAP, TRUB1, TRUB2, TSACC, TSC1, TSC2, TSC22D1, TSC22D1-AS1, TSC22D2, TSC22D3, TSC22D4, TSEN15, TSEN2, TSEN34, TSEN54, TSFM, TSG101,
TSGA10, TSGA10IP, TSHR, TSHZ1, TSHZ2, TSKU, TSKU-AS1, TSLIG1, TSLIG2, TSLIG3B, TSLIG3C, TSN, TSNARE1, TSNAX, TSNAX-DISC1, TSNAX-DT, TSNAXIP1, TSPAN1, TSPAN10, TSPAN12, TSPAN13, TSPAN14, TSPAN17, TSPAN19, TSPAN3,
TSPAN31, TSPAN4, TSPAN8, TSPAN9, TSPEAR-AS1, TSPYL1, TSPYL2, TSPYL4, TSR1, TSR2, TSR3, TSSC4, TSSK3, TSSK6, TST, TSTD2, TSTD3, TTBK2, TTC1, TTC12, TTC12-DT, TTC13, TTC14, TTC14-DT, TTC16,
TTC17, TTC19, TTC21A, TTC21B, TTC23, TTC23L, TTC23L-AS1, TTC27, TTC28, TTC28-AS1, TTC29, TTC3, TTC31, TTC32, TTC33, TTC34, TTC36-AS1, TTC38, TTC39A, TTC39A-AS1, TTC39B, TTC39C, TTC39C-AS1, TTC4, TTC41P,
TTC5, TTC7A, TTC7B, TTC7B-AS1, TTC8, TTC9, TTC9-DT, TTC9C, TTF1, TTF2, TTI1, TTI2, TTK, TTL, TTLL1, TTLL10, TTLL10-AS1, TTLL11, TTLL12, TTLL13, TTLL4, TTLL5, TTLL6, TTLL9, TTPAL,
TTR, TTTY14, TTYH1, TTYH3, TUBA1A, TUBA1B, TUBA1C, TUBA3FP, TUBA4A, TUBB, TUBB2A, TUBB2B, TUBB2BP1, TUBB3, TUBB4B, TUBB8P1, TUBD1, TUBE1, TUBG1, TUBG2, TUBGCP3, TUBGCP4, TUBGCP5, TUBGCP6, TUFM,
TUFT1, TULP3, TULP4, TUSC2, TUT1, TUT4, TUT7, TVP23B, TVP23C, TVP23C-CDRT4, TWF1, TWF2, TWF2-DT, TWNK, TWSG1, TWSG1-DT, TXLNA, TXLNG, TXLNGY, TXN, TXN2, TXNDC11, TXNDC12, TXNDC15, TXNDC16,
TXNDC17, TXNDC5, TXNDC9, TXNIP, TXNL1, TXNL4A, TXNL4B, TXNRD1, TXNRD2, TXNRD3, TYK2, TYMP, TYMS, TYRO3, TYSND1, TYW1, TYW1B, TYW2, TYW3, TYW5, TZMP1, U2AF1, U2AF1L4, U2AF2, U2SURP,
U2SURP-AS1, U47924.2, U62317.1, U73169.1, U8, UAP1, UAP1L1, UBA1, UBA2, UBA3, UBA5, UBA52, UBA6, UBA6-DT, UBA7, UBAC1, UBAC2, UBAC2-AS1, UBALD1, UBALD2, UBAP1, UBAP1L, UBAP2, UBAP2L, UBASH3B,
UBB, UBC, UBE2B, UBE2C, UBE2D1, UBE2D2, UBE2D3, UBE2D4, UBE2E1, UBE2E3, UBE2F, UBE2F-SCLY, UBE2G1, UBE2G2, UBE2H, UBE2I, UBE2I-AS1, UBE2J1, UBE2J2, UBE2L3, UBE2L6, UBE2M, UBE2N, UBE2O, UBE2Q1,
UBE2Q2P1, UBE2Q2P11, UBE2Q2P12, UBE2Q2P13, UBE2Q2P2, UBE2Q2P6, UBE2Q2P7, UBE2R2, UBE2S, UBE2T, UBE2V1, UBE2V1P4, UBE2V2, UBE2W, UBE2Z, UBE3A, UBE3B, UBE3C, UBE3D, UBE4A, UBE4B, UBFD1, UBIAD1, UBL3, UBL4A,
UBL5, UBL7, UBL7-DT, UBN1, UBN2, UBOX5, UBP1, UBQLN1, UBQLN1-AS1, UBQLN2, UBQLN4, UBR1, UBR2, UBR3, UBR4, UBR5, UBR7, UBTD1, UBTF, UBXN1, UBXN10, UBXN11, UBXN2A, UBXN2B, UBXN4,
UBXN6, UBXN7, UBXN7-AS1, UBXN8, UCHL3, UCHL5, UCK1, UCK2, UCKL1, UCN2, UCP2, UEVLD, UFC1, UFD1, UFD1-AS1, UFL1, UFM1, UFSP1, UFSP2, UGCG, UGDH, UGDH-AS1, UGGT1, UGGT2, UGP2,
UGT2A3, UGT2B10, UGT2B11-AS1, UGT2B4, UGT2B7, UHMK1, UHRF1, UHRF2, UICLM, UIMC1, ULK1, ULK3, ULK4, UMAD1, UMPS, UNC119, UNC119B, UNC13A, UNC13B, UNC13D, UNC45A, UNC50, UNC5B, UNC79, UNC80,
UNC93A, UNC93B1, UNG, UNKL, UNKL-AS1, UPB1, UPF1, UPF2, UPF3A, UPK2, UPP1, UPP2, UPP2-IT1, UPRT, UQCC1, UQCC2, UQCC3, UQCC4, UQCC5, UQCC6, UQCR10, UQCR11, UQCRB, UQCRB-AS1, UQCRC2,
UQCRFS1-DT, UQCRH, UQCRQ, URB1, URB2, URGCP, URI1, URM1, UROC1, UROD, UROS, USB1, USE1, USF1, USF2, USHBP1, USO1, USP10, USP11, USP12, USP13, USP14, USP15, USP16, USP18,
USP2, USP2-AS1, USP20, USP22, USP24, USP25, USP27X, USP27X-DT, USP28, USP3, USP3-AS1, USP30, USP31, USP32, USP33, USP34, USP34-DT, USP35, USP36, USP37, USP38, USP38-DT, USP39, USP4, USP40,
USP42, USP43, USP44, USP45, USP47, USP48, USP49, USP5, USP53, USP54, USP6NL, USP7, USP8, USP9X, USPL1, UTP11, UTP14A, UTP15, UTP20, UTP23, UTP25, UTP3, UTP4, UTP6, UTRN,
UTS2B, UVRAG, UVSSA, UXS1, UXT, UXT-AS1, VAC14, VAMP1, VAMP2, VAMP3, VAMP4, VAMP5, VAMP7, VAMP8, VANGL2, VAPA, VAPB, VARS1, VARS2, VASN, VASP, VAT1, VAV2, VAV3, VAX2,
VCAN, VCF2, VCL, VCP, VCPIP1, VCPKMT, VDAC1, VDAC2, VDAC3, VEGFA, VEGFB, VEPH1, VESTAR, VEZF1, VGF, VGLL4, VHL, VIL1, VILL, VIP, VIPAS39, VIRMA, VIRMA-DT, VKORC1, VKORC1L1,
VLDLR, VLDLR-AS1, VMA12, VMA21, VMA22, VMAC, VMP1, VNN1, VNN3P, VPS11, VPS13A, VPS13B, VPS13B-DT, VPS13C, VPS13D, VPS16, VPS18, VPS25, VPS26A, VPS26B, VPS26C, VPS28, VPS29, VPS33A, VPS33B,
VPS33B-DT, VPS35, VPS35L, VPS36, VPS37A, VPS37B, VPS37C, VPS37D, VPS39, VPS41, VPS45, VPS4A, VPS4B, VPS50, VPS51, VPS52, VPS53, VPS54, VPS72, VPS8, VPS9D1, VRK1, VRK2, VRK3, VRTN,
VSIG10, VSIG10L, VSIG2, VSIR, VSNL1, VSTM2L, VTA1, VTI1A, VTI1B, VTN, VTRNA1-1, VTRNA1-2, VTRNA1-3, VWA1, VWA2, VWA5A, VWA5B2, VWA7, VWA8, VWA8-AS1, VWC2L, VWCE, VXN, WAC, WAPL,
WAPL-DT, WARS1, WARS2, WARS2-AS1, WAS, WASF1, WASF2, WASHC2A, WASHC2C, WASHC2FP, WASHC3, WASHC4, WASHC5, WASL, WASL-DT, WBP1, WBP11, WBP2, WBP4, WDCP, WDFY1, WDFY2, WDFY3, WDFY3-AS2, WDHD1,
WDPCP, WDR1, WDR11, WDR11-DT, WDR12, WDR13, WDR18, WDR19, WDR20, WDR24, WDR25, WDR26, WDR27, WDR3, WDR31, WDR33, WDR35, WDR35-DT, WDR36, WDR37, WDR38, WDR4, WDR41, WDR43, WDR44,
WDR45, WDR45B, WDR46, WDR47, WDR48, WDR5, WDR53, WDR54, WDR55, WDR59, WDR5B, WDR5B-DT, WDR6, WDR62, WDR7, WDR70, WDR73, WDR74, WDR75, WDR76, WDR77, WDR81, WDR82, WDR83, WDR83OS,
WDR86-AS1, WDR87, WDR89, WDR90, WDR91, WDR93, WDSUB1, WDTC1, WEE1, WEE2-AS1, WFDC3, WFIKKN1, WFS1, WHAMM, WHR1, WHRN, WIPF2, WIPI1, WIPI2, WIZ, WNK1, WNK2, WNK4, WNT10A, WNT2B,
WNT3, WNT9B, WRAP53, WRAP73, WRN, WRNIP1, WSB1, WSB2, WTAP, WTIP, WWC1, WWC2, WWC2-AS2, WWOX, WWP1, WWP2, XAB2, XBP1, XKR4-AS1, XKR9, XNDC1N, XPC, XPNPEP1, XPNPEP3, XPO1,
XPO4, XPO5, XPO6, XPO7, XPOT, XPOTP1, XRCC1, XRCC2, XRCC3, XRCC4, XRCC5, XRCC6, XRN1, XRN2, XRRA1, XTBD1, XXYLT1, XYLT2, YAE1, YAF2, YAP1, YARS1, YBEY, YBX1, YBX2,
YBX3, YDJC, YEATS4, YES1, YIF1A, YIF1B, YIPF1, YIPF2, YIPF3, YIPF4, YIPF5, YIPF6, YJU2, YJU2B, YKT6, YLPM1, YME1L1, YOD1, YPEL1, YPEL2, YPEL3, YPEL3-DT, YPEL5, YRDC, YTHDC1,
YTHDC2, YTHDF1, YTHDF2, YTHDF3, YWHAB, YWHAE, YWHAEP7, YWHAG, YWHAH, YWHAQ, YWHAZ, YY1, YY1AP1, Y_RNA, Z82214.1, Z82244.2, Z93930.2, Z93930.3, Z94721.1, Z97653.1, Z98752.4, Z99572.1, Z99774.1, ZAP70, ZAR1L,
ZBBX, ZBED11, ZBED4, ZBED5, ZBED5-AS1, ZBED6, ZBED8, ZBED8L, ZBTB1, ZBTB10, ZBTB11, ZBTB12, ZBTB14, ZBTB17, ZBTB18, ZBTB2, ZBTB20, ZBTB20-AS4, ZBTB22, ZBTB24, ZBTB25, ZBTB26, ZBTB3, ZBTB33, ZBTB34,
ZBTB35, ZBTB37, ZBTB38, ZBTB39, ZBTB4, ZBTB40, ZBTB41, ZBTB42, ZBTB43, ZBTB44, ZBTB44-DT, ZBTB45, ZBTB47, ZBTB48, ZBTB49, ZBTB5, ZBTB6, ZBTB7A, ZBTB7B, ZBTB7C, ZBTB8A, ZBTB8B, ZBTB9, ZC2HC1A, ZC2HC1C,
ZC3H10, ZC3H11A, ZC3H12A, ZC3H12D, ZC3H13, ZC3H14, ZC3H15, ZC3H18, ZC3H3, ZC3H4, ZC3H6, ZC3H7A, ZC3H7B, ZC3H8, ZC3HAV1, ZC3HC1, ZC4H2, ZCCHC10, ZCCHC12, ZCCHC14, ZCCHC17, ZCCHC18, ZCCHC2, ZCCHC4, ZCCHC7,
ZCCHC8, ZCCHC9, ZCRB1, ZCWPW1, ZCWPW2, ZDHHC1, ZDHHC11, ZDHHC12, ZDHHC13, ZDHHC14, ZDHHC16, ZDHHC17, ZDHHC18, ZDHHC19, ZDHHC2, ZDHHC20, ZDHHC24, ZDHHC3, ZDHHC4, ZDHHC5, ZDHHC6, ZDHHC7, ZDHHC8, ZDHHC8BP, ZDHHC9,
ZEB1, ZEB1-AS1, ZER1, ZFAND1, ZFAND2A, ZFAND2A-DT, ZFAND2B, ZFAND3, ZFAND3-DT, ZFAND4, ZFAND5, ZFAND6, ZFAS1, ZFAT, ZFC3H1, ZFHX2, ZFHX3, ZFHX3-AS1, ZFP1, ZFP14, ZFP2, ZFP30, ZFP36, ZFP36L1, ZFP36L2,
ZFP37, ZFP41, ZFP64, ZFP69, ZFP69B, ZFP82, ZFP90, ZFP91, ZFPL1, ZFPM1, ZFR2, ZFTA, ZFTRAF1, ZFX, ZFX-AS1, ZFYVE1, ZFYVE16, ZFYVE19, ZFYVE21, ZFYVE26, ZFYVE27, ZFYVE28, ZFYVE9, ZG16B, ZGPAT,
ZGRF1, ZHX1, ZHX1-C8orf76, ZHX2, ZHX3, ZIK1, ZIM2, ZKSCAN1, ZKSCAN2, ZKSCAN2-DT, ZKSCAN3, ZKSCAN4, ZKSCAN5, ZKSCAN8, ZMAT2, ZMAT3, ZMAT5, ZMIZ1, ZMIZ1-AS1, ZMIZ2, ZMPSTE24, ZMYM1, ZMYM2, ZMYM3, ZMYM4,
ZMYM5, ZMYM6, ZMYND11, ZMYND12, ZMYND19, ZMYND8, ZNF10, ZNF100, ZNF101, ZNF106, ZNF107, ZNF112, ZNF114, ZNF12, ZNF121, ZNF133, ZNF134, ZNF136, ZNF138, ZNF14, ZNF140, ZNF142, ZNF143, ZNF143-AS1, ZNF146,
ZNF148, ZNF155, ZNF16, ZNF160, ZNF165, ZNF169, ZNF17, ZNF174, ZNF175, ZNF18, ZNF180, ZNF181, ZNF182, ZNF184, ZNF185, ZNF189, ZNF19, ZNF195, ZNF2, ZNF20, ZNF200, ZNF202, ZNF205, ZNF207, ZNF211,
ZNF212, ZNF213-AS1, ZNF217, ZNF219, ZNF221, ZNF222, ZNF223, ZNF224, ZNF225, ZNF225-AS1, ZNF226, ZNF227, ZNF23, ZNF230, ZNF230-DT, ZNF232, ZNF232-AS1, ZNF233, ZNF234, ZNF235, ZNF236-DT, ZNF24, ZNF248, ZNF25, ZNF25-DT,
ZNF250, ZNF251, ZNF252P, ZNF253, ZNF254, ZNF256, ZNF257, ZNF26, ZNF260, ZNF263, ZNF266, ZNF267, ZNF268, ZNF271P, ZNF273, ZNF274, ZNF276, ZNF277, ZNF28, ZNF280A, ZNF280B, ZNF280C, ZNF280D, ZNF282, ZNF283,
ZNF284, ZNF285, ZNF286A, ZNF286B, ZNF292, ZNF295-AS1, ZNF296, ZNF3, ZNF30, ZNF300, ZNF304, ZNF317, ZNF318, ZNF319, ZNF321P, ZNF322, ZNF324, ZNF324B, ZNF329, ZNF331, ZNF333, ZNF334, ZNF335, ZNF337, ZNF337-AS1,
ZNF33A, ZNF34, ZNF341, ZNF341-AS1, ZNF343, ZNF345, ZNF346, ZNF347, ZNF350, ZNF354A, ZNF358, ZNF362, ZNF367, ZNF37A, ZNF382, ZNF383, ZNF384, ZNF385A, ZNF391, ZNF394, ZNF395, ZNF396, ZNF397, ZNF398, ZNF407-AS1,
ZNF408, ZNF41, ZNF410, ZNF414, ZNF415, ZNF416, ZNF417, ZNF419, ZNF420, ZNF425, ZNF426, ZNF426-DT, ZNF428, ZNF43, ZNF430, ZNF431, ZNF432, ZNF433, ZNF433-AS1, ZNF436, ZNF436-AS1, ZNF438, ZNF439, ZNF44, ZNF440,
ZNF441, ZNF442, ZNF443, ZNF444, ZNF445, ZNF446, ZNF449, ZNF45, ZNF451, ZNF460, ZNF460-AS1, ZNF461, ZNF468, ZNF473, ZNF48, ZNF480, ZNF484, ZNF485, ZNF486, ZNF487, ZNF488, ZNF490, ZNF491, ZNF493, ZNF496,
ZNF497, ZNF500, ZNF501, ZNF503, ZNF503-AS1, ZNF503-AS2, ZNF507, ZNF510, ZNF511, ZNF511-PRAP1, ZNF512, ZNF512B, ZNF513, ZNF514, ZNF516, ZNF516-AS1, ZNF516-DT, ZNF517, ZNF518A, ZNF519, ZNF524, ZNF525, ZNF526, ZNF527, ZNF528,
ZNF528-AS1, ZNF529, ZNF529-AS1, ZNF530, ZNF540, ZNF542P, ZNF543, ZNF544, ZNF546, ZNF547, ZNF548, ZNF549, ZNF550, ZNF551, ZNF552, ZNF554, ZNF555, ZNF556, ZNF557, ZNF561, ZNF561-AS1, ZNF562, ZNF563, ZNF564, ZNF565,
ZNF566, ZNF566-AS1, ZNF567, ZNF568, ZNF569, ZNF57, ZNF570, ZNF571, ZNF572, ZNF573, ZNF574, ZNF576, ZNF579, ZNF580, ZNF581, ZNF582, ZNF582-DT, ZNF583, ZNF584, ZNF585A, ZNF585B, ZNF587, ZNF587B, ZNF589, ZNF593,
ZNF594, ZNF594-DT, ZNF596, ZNF597, ZNF598, ZNF599, ZNF600, ZNF605, ZNF606, ZNF606-AS1, ZNF607, ZNF608, ZNF609, ZNF610, ZNF611, ZNF613, ZNF614, ZNF615, ZNF616, ZNF619, ZNF620, ZNF621, ZNF622, ZNF623, ZNF625,
ZNF626, ZNF627, ZNF628, ZNF629, ZNF638, ZNF639, ZNF641, ZNF646, ZNF649, ZNF652, ZNF652-AS1, ZNF653, ZNF654, ZNF655, ZNF658, ZNF66, ZNF660, ZNF664, ZNF668, ZNF669, ZNF670, ZNF670-ZNF695, ZNF672, ZNF674, ZNF674-AS1,
ZNF675, ZNF680, ZNF682, ZNF684, ZNF687, ZNF687-AS1, ZNF688, ZNF689, ZNF69, ZNF691, ZNF691-DT, ZNF692, ZNF692-DT, ZNF695, ZNF696, ZNF697, ZNF699, ZNF7, ZNF70, ZNF700, ZNF701, ZNF703, ZNF704, ZNF706, ZNF708,
ZNF709, ZNF71, ZNF710, ZNF713, ZNF714, ZNF721, ZNF724, ZNF738, ZNF74, ZNF740, ZNF746, ZNF747, ZNF747-DT, ZNF749, ZNF75D, ZNF76, ZNF761, ZNF763, ZNF764, ZNF765, ZNF766, ZNF767P, ZNF768, ZNF77, ZNF770,
ZNF771, ZNF772, ZNF773, ZNF774, ZNF775, ZNF775-AS1, ZNF776, ZNF778, ZNF778-DT, ZNF780A, ZNF780B, ZNF781, ZNF782, ZNF783, ZNF784, ZNF786, ZNF787, ZNF789, ZNF79, ZNF790, ZNF791, ZNF792, ZNF799, ZNF8, ZNF8-DT,
ZNF8-ERVK3-1, ZNF800, ZNF805, ZNF808, ZNF81, ZNF813, ZNF816, ZNF816-ZNF321P, ZNF818P, ZNF821, ZNF823, ZNF827, ZNF829, ZNF83, ZNF830, ZNF833P, ZNF836, ZNF837, ZNF839, ZNF84, ZNF84-DT, ZNF841, ZNF844, ZNF845, ZNF85,
ZNF850, ZNF850-DT, ZNF852, ZNF853, ZNF860, ZNF862, ZNF875, ZNF878, ZNF888, ZNF891, ZNF892, ZNF90, ZNF91, ZNF92, ZNF93, ZNFX1, ZNG1A, ZNG1B, ZNG1E, ZNG1F, ZNHIT1, ZNHIT2, ZNHIT3, ZNHIT6, ZNRD2,
ZNRF1, ZNRF2, ZNRF3, ZNRF3-AS1, ZPR1, ZRANB2, ZRANB2-DT, ZRANB3, ZRSR2, ZSCAN10, ZSCAN12, ZSCAN16, ZSCAN16-AS1, ZSCAN20, ZSCAN21, ZSCAN22, ZSCAN23, ZSCAN25, ZSCAN26, ZSCAN29, ZSCAN30, ZSCAN31, ZSCAN32, ZSCAN5A, ZSCAN5A-AS1,
ZSCAN9, ZSWIM1, ZSWIM3, ZSWIM4, ZSWIM6, ZSWIM7, ZSWIM8, ZSWIM9, ZUP1, ZW10, ZWILCH, ZWINT, ZYG11A, ZYG11B, ZYX, ZZEF1, ZZZ3
